PMC3057977__F3
Homo sapiens, Harmonizome dataset PFOCR Pathway Figure Associations 2023

Comparison of Expression Profiles in Ovarian Epithelium In Vivo and Ovarian Cancer Identifies Novel Candidate Genes Involved in Disease Pathogenesis (Pathway Figure Optical Character Recognition, )

Study: PMC3057977
Link: https://pfocr.wikipathways.org/figures/PMC3057977__F3.html
Set type: pathway

Genes (10):
- APC (APC regulator of Wnt signaling pathway)
- CDC20 (cell division cycle 20)
- CDK1 (cyclin dependent kinase 1)
- CS (citrate synthase)
- CSE1L (chromosome segregation 1 like)
- DCTN2 (dynactin subunit 2)
- NUMA1 (nuclear mitotic apparatus protein 1)
- RAN (RAN, member RAS oncogene family)
- RCC1 (regulator of chromosome condensation 1)
- TPX2 (TPX2 microtubule nucleation factor)
